# forelimb digit 5 epithelium

Organism: Mus musculus
Source: Alliance of Genome Resources curated wild-type expression
Aspect: anatomical structure

Genes expressed here (1):
- Fgf20 (fibroblast growth factor 20): (TS21, RNA in situ) PMID:11900978

Identifier: EMAPA:17442
Parent terms: part of forelimb digit 5; part of forelimb digit epithelium
